Organism: Caenorhabditis elegans
Source: Alliance of Genome Resources disease annotations
Evidence codes: IEA electronic annotation

Associated genes (3):
- amx-1 (Lysine-specific histone demethylase 1B homolog): marker via orthology, IEA based on KDM1B (Hsa)
- agt-1 (Methylated-DNA--protein-cysteine methyltransferase): implicated via orthology, IEA based on MGMT (Hsa)
- metr-1 (putative methionine synthase): implicated via orthology, IEA based on MTR (Hsa)

Disease: retinoblastoma
A retinal cell cancer and malignant neoplasm of retina and neuroblastoma and neuroendocrine tumors that derives from the tissues of the retina.
Identifier: DOID:768
Synonyms: eye cancer, retinoblastoma; neuroblastoma of retina; RB; RB1; RB - retinoblastoma; Retinal Glioblastoma
Parent terms: is a astroblastoma; is a retinal cell cancer
